Transcription factor: TCF3 (transcription factor 3)
Organism: Homo sapiens
Source: ChEA3, ReMap ChIP-seq library
Content: genes near the strongest ChIP-seq peaks of the factor, merged over experiments

Putative targets (1447):
CIRBP, MIDN, MIR6787, ATP5F1D, NEAT1, CIRBP-AS1, CBARP, SLC16A3, PPP1CA, CARNS1, RPS6KB2, RPS6KB2-AS1, ARID3A, PIEZO1, CDT1, MIR661, PTPRCAP, MAPK11, FAM174C, TBC1D10C, MALAT1, POLR2E, MKNK2, TMC6, MIR612,
TMC8, MAPK12, GPX4, KISS1R, DNAJC4, VEGFB, CORO1B, FKBP2, IL40, TRPT1, ARHGAP45, NUDT22, IZUMO4, ARFRP1, ZGPAT, MOB3A, OAZ1, JSRP1, APRT, NOTCH1, R3HDM4, NALT1, MIR4674, PPP1R14B, DENND3,
SCYL1, HDAC10, CSNK1D, MIR339, MIR6881, MIR4750, ZNRD2-DT, ZNRD2, FAM89B, LTBP3, LAPTM5, RNU6-1238P, CDC42BPG, PLCB3, AKT1S1, PNKP, LIME1, TBC1D17, PLXNB2, MIR4321, MIR3186, PIM3, STUB1, RHBDL1, KIFC2,
ZFTRAF1, FOXH1, EHBP1L1, MIR4505, AMH, RHOT2, TNFRSF6B, JMJD8, PEAK3, PPP1R16A, CCDC57, CXXC5-AS1, ACTB, TAS1R3, MIR6821, MIR4420, SH2B3, TUBGCP6, CNN2, GRIN3B, ABCA7, CPTP, INTS11, FSTL3, SLC2A4RG,
WDR24, MIR6808, LINGO3, RNU6-2, TMEM259, RHOF, MIR4648, METRN, LFNG, MVD, LINC01089, SNAI3-AS1, RNF126, GPR146, SETD1B, FBXL16, SSBP4, WDR18, CXXC5, PRR7-AS1, WDR90, TRABD, PRR7, TRIM7, PHF19,
CYBA, MIR6727, MIR6731, CBFA2T3, ANTKMT, TNFRSF4, MIR4673, NEK6, EGFL7, ACAP3, CCDC85B, FIBP, SELENOO, DBN1, CASTOR1, PUSL1, EFNA2, TNFRSF13C, SAPCD2, TNFRSF18, ADGRE5, RNU7-1, LINC01962, IER2, C12orf57,
STX10, ITGB2-AS1, PTPN6, CABP4, RPLP2, PIDD1, SNORA52, TONSL, BTBD2, MIR5684, TRAPPC5, PLEKHJ1, PLEC, GPR152, DVL1, BSG, SF3A2, HIC1, MIR4647, MIR126, MIR6789, PNPLA2, AHDC1, MIR378I, HSP90AB1,
CTSW, JUNB, UAP1L1, HAGHL, CCDC78, ABHD16B, MIR1227, GAMT, MIR4740, ISYNA1, LINC02255, SLC25A22, DAZAP1, TPD52L2, SLC35B2, MCEMP1, NRARP, PANO1, AGPAT2, FGR, TRIM41, FBRSL1, BBC3, IRF4, MIR4638,
LINC01977, TONSL-AS1, AGRN, MMP25, MIR7850, TLCD1, CDHR2, SLC17A9, FOSL1, PTOV1-AS2, NEK8, ZFP36L2, SNAI3, LINC01970, RNF44, MIR6893, NDUFAF8, TEPSIN, S1PR4, LINC01126, ANGPTL6, NME3, PTTG1IP, GPT, UBALD2,
MIR7846, FBXL18, TNFRSF1B, ITGB2, PDE4A, CRACR2B, LINC01841, FERMT3, PPAN-P2RY11, PPAN, SH3BP2, ENTPD2, RN7SL684P, EFEMP2, MIR23A, CDC37, SLC49A3, MRPS34, EME2, IL17C, MIR27A, SNORD4B, SNORD105, MIR24-2, SNORD42A,
NOXO1, GFER, MAN1B1-DT, MAN1B1, ADAP1, MMP25-AS1, SNHG15, ACTG1, CCDC9, FAM78A, ARHGEF1, BICDL2, CEND1, SNORD4A, NANOS3, MIR212, SNORA9, SLC33A2, GPR132, SDF4, SNORD105B, MXD3, B3GALT6, NCLN, CCR7,
VPS28, SYNGR3, MIR132, ATP5ME, CCM2, TNFRSF8, NPDC1, TBC1D24, PER1, RETN, SYNGR2, ISG15, MIR4736, DDIT4-AS1, MCRIP2, LINC02870, NACC1, KCNN4, GPR137, ID3, CYP2W1, P2RY11, NTN3, SNORD42B, TRMT1,
CD79A, MIR4688, HES4, MYL5, METTL26, MAFK, P4HB, BAHCC1, DDIT4, MIR142, RGS14, LMAN2, CBX8, MIR4749, NUDT14, MIR939, MIR1234, MIR6849, MIR6075, TBL3, CPSF1, ARHGDIA, SHISA8, TOR4A, RPL23A,
IL32, PDLIM7, NFKBIE, MIR3190, ST6GALNAC6, TCF3, GRK2, FSCN2, MXRA8, PRDX2, MIR6726, SLC39A4, MIR1181, MIR4530, MIR4745, LYL1, GZMM, CD151, ALG12, CDK9, ZFP36, MIR3960, MYO1G, HCN2, SLCO4A1,
LINC01971, TSPOAP1, CCDC88B, MIR7155, VAMP2, RALGDS, RHBDF2, CCDC106, ZNF581, RAB34, ZNF580, SH2D3C, MIR3187, CEP131, ENO3, RN7SL121P, CRELD2, CENPM, PFN1, PRSS57, PLEKHG2, COX19, RNF151, KLF16, ARHGAP4,
NAA10, ST6GALNAC4, MIR6883, CYBC1, SNORD34, SNORD35A, SNORD33, RN7SL649P, UBTF, HCFC1R1, SNORD32A, RARA-AS1, THOC6, SNORA78, SNHG9, F12, MAMDC4, RPS2, MIR3188, MIR155, MDK, ANKRD13D, GADD45B, TRAF4, CIMAP1B,
ADAM8, C20orf181, TYMP, RPL13A, RPS11, MIR200CHG, EMD, JUND, GRK6, PFKL, INTS1, RNU1-125P, MIR6782, MIR6768, PHPT1, FLNA, FPGS, DIPK1B, NDUFS8, FRMD8, TWF2, CD300A, NOL3, TMSB4X, SNORD35B,
CHMP2A, TSPOAP1-AS1, SNORA64, PTOV1-AS1, BHLHE40-AS1, PFN3, MIR200C, ATN1, RENBP, HSF4, MIR7113, FCER2, PLEKHH3, HES1, LINC01063, EDF1, SNORA10, NDUFS7, MIR4425, MIR4691, NUBP2, CLDN6, RASA3, NRROS, IRF2BPL,
PIGX, LRRC25, SMG9, TEKTIP1, LINC02288, SCAMP4, ADAT3, PIP5KL1, ERF, MIR4513, DDX39A, BAIAP3, MIR141, UBE2M, NBEAL2, BHLHE40, MZF1-AS1, DEAF1, TMEM250, SCO2, PRELID1, EHD1, RAB24, ZNF784, CDC34,
DENND6B, MIR6807, LINC01547, PTBP1, PTOV1, TRADD, CHMP6, SLX9, SAMD11, MINCR, PPM1M, CBX4, ZNF837, CNTNAP1, TNFRSF12A, TLR9, FBXL8, CFAP410, SLC25A11, OSM, ZNF696, RPS15, CCDC12, ABHD17A, NAGLU,
RNF166, CTU2, MICOS13, RPL10, RNF167, MIR150, CFL1, ZBTB7A, DYNLT4, SPI1, PANX2, FUT7, RPS5, MIR6797, MIR6088, TCIRG1, MRPL28, MIR4754, HSD11B1L, BTBD19, TRIM8, PFKFB3, PLK3, WFIKKN1, AJM1,
RNU6-430P, BCOR, SHFL, RNASEH2A, PRDX5, TRMT112, TRIM28, HSD17B1, RECQL4, CCR10, LPCAT1, CIAO3, IL21R, TEDC2, PSD, LRRC14, NARF, E2F2, RN7SL525P, LINC01775, MIR3177, FBXL15, DPM2, GNA15, LINC01451,
TMEM80, MDS2, SNORD118, TMEM107, RHPN1, EPS8L2, SLC34A1, RHPN1-AS1, RN7SKP78, ZFP36L1, ICAM1, PAQR4, MATCAP1, ATP6V0C, UCKL1, CSK, SOCS3, ATP2A3, ANAPC11, MIR589, PKMYT1, JAG2, ORAI2, PGP, KLHDC7B,
ADCK5, TMEM151B, ALYREF, NDUFB10, CLDN9, SLC25A45, MATN1, AURKAIP1, FGF22, SEMA4A, SQSTM1, ATXN7L3, E4F1, MIR4487, GID8, MGAT4B, FLT3LG, SNORA70, BRICD5, FNDC11, LINC00528, HEXD-IT1, AK1, DIDO1, DGKZ,
SRMS, CD7, RAB40C, ERCC1, RPS6KA4, MIR3155A, GRINA, WNT1, SASH3, DUS1L, FOSB, UCKL1-AS1, PPM1N, MIR3137, CACNB1, BID, FSCN1, GREP1, ALDH3B1, GNGT2, GPER1, RNA5SP473, RPL19, TCEA2, LMNB2,
MRPL12, ZNF276, SOX18, CHRM4, RNU6-940P, GSK3A, RN7SL236P, PERM1, EXOC3, EXOC3-AS1, TACC3, VPS9D1, TMEM129, ABI3, BCL2L11, CAPN10-DT, CAPN10, PGS1, BAD, CIC, MIR1229, ZNF497, BORCS6, RAB8A, HES7,
MIR181C, ZNF512B, ZNF598, MIR4672, CARD19, NPW, F2RL3, MIR181D, ZBTB45, REXO1, KRI1, SNORA17A, GATD1, NPB, VPS9D1-AS1, PLPPR3, EIF3G, MAFA-AS1, MIR4710, ABCA2, PGAP6, RTN2, C1QTNF12, U2AF2, KREMEN2,
FMNL1, RAB1B, DUSP22, TSR3, GNPTG, RNU6-9, PRPSAP1, SNORD3J, DBP, WNT10B, TMEM134, LINC00304, RUNX3, PHOSPHO1, ANKRD13B, PROCA1, DLL4, MUS81, AXIN1, RAC2, LINC02280, MIR6813, MED16, SPPL2B, LSM7,
LINC01975, SLC2A1-DT, HCFC1-AS1, KLF2, CLCF1, RPL3L, NOC2L, SCARNA12, TTLL10-AS1, CDKN2D, LINC01993, APC2, CNIH2, MIR6786, GPS2, ESRRA, ARPC1B, SLC2A1, KLHL17, DPP7, MIR155HG, SNHG7, MIR192, TBX10, PLEKHN1,
CUEDC2, FASN, RAD23A, DOK3, LINC02138, MIR194-2, SPATA2L, RFNG, COASY, GIT1, ACY3, BEST4, DNASE1L2, POLR2L, PKN1, FCGRT, PPP1R27, RNF213, HCFC1, INPP5A, TPGS1, MARS1, TOP1MT, MIR6753, GPS1,
SIGIRR, ANKRD33B, CDH15, TSPAN4, CYC1, LINC02908, RNU6-1223P, LTC4S, EIF5A, VPS18, ATG16L2, TMEM187, XXYLT1-AS2, ID1, C1orf35, RN7SL36P, CATSPERZ, HNRNPF, DEPP1, EXOC3L1, ARL16, MIR3620, PCYT2, LSM4, RAI1,
TMEM72-AS1, MIR6515, HGS, MIR6729, UNC93B1, SEMA7A, KCNK4, RASSF4, C19orf25, ICAM4, SLC25A10, KCNK7, RN7SL219P, OGFOD3, HELZ2, SUPT4H1, GPAA1, PTGIR, GADD45GIP1, EXD3, NOXA1, AMDHD2, TMEM91, NHLRC4, PIGQ,
HEXD, MRPL4, MIR4722, RN7SL619P, MIR5787, RNF225, NOP14-AS1, SLC75A1, SLC39A13, ACOXL-AS1, DMPK, MCRIP1, CALR, AHNAK, RGS19, PIK3R2, ENO2, CCDC97, RPS19BP1, KDM6B, TNFSF9, AZU1, OPRL1, MIR3193, OVCA2,
CRIP1, REPIN1, RPL18, MIR4632, PLPP7, MIR202HG, PDXP, DCXR, GNAI2, SPHK2, TRAF2, DDN-AS1, B3GNT9, MRPL55, PCGF3, E2F4, VASP, GNG8, UBC, MIR146B, JADE2, MAP3K14-AS1, MIR202, C11orf68, RARA,
SCNN1D, MIR1238, CCND2, MIR6847, FBXL6, ICAM5, DRAP1, TGFB1, MIR4316, MIR5188, ANKMY1, SLC29A1, MAFG, MILIP, NCOR2, IFITM1, ARMC7, MIR4669, MLST8, DDN, NHERF1, MIR3615, IQCN, HSH2D, POLRMT,
CPNE7, TEDC1, DNAJC5, DEXI, RNU6-777P, SIRT7, RNU7-140P, SMCR2, DMWD, MYO1C, ZMIZ1, CHST11, MAF1, ALOXE3, RNU1-22P, B4GALT1-AS1, MIR6774, RN7SL385P, GP1BA, BLK, EXOSC4, RAC3, TNRC18, ZBTB7B, CLEC16A,
CYP11A1, SPHK1, SPAG7, GRAMD1A, NUDT8, NECAB3, MLX, NOS3, MIR6747, B4GALT1, RNU6-220P, TTLL10, RN7SL215P, KLC2, TNIP1, GLI4, SH3BP1, SH3BGRL3, CD27, YIF1A, CENPX, ZNF511, CATSPERQ, ANKRD11, IL12RB1,
ZNF511-PRAP1, TUBGCP2, ZNF48, RMI2, ECSCR, LINC01786, LRRC45, TALDO1, WNT10A, KCNH2, SPIB, INF2, CD27-AS1, MIR194-2HG, PLA2G15, ADD1, ZMIZ1-AS1, TAPBPL, PHF23, LINC00963, ATF4, SAMD10, SPG7, MAFA, SLC35E1,
UBE2J2, IFITM2, GABARAP, SEPTIN1, REEP6, PCSK4, RNPEPL1, SLCO4A1-AS1, MIR5093, PRCD, CALY, SLC52A2, MLLT10, DAND5, MIR4292, CCND2-AS1, RPL36, NEURL4, UBE2I, PTK6, MAST3, MIR4285, SLC6A6, TMEM88, NACC2,
ZNF213-AS1, LGALS1, PPP1R9B, IER5, PHB2, CCDC102A, EMG1, MIR4269, ARHGAP9, ABHD14A, MIDEAS, NELFB, SKIDA1, MCAT, MIR6864, GLI1, SNORD96A, LRRC23, MIR21, RASSF1-AS1, TMEM151A, IFI30, FARSA, MIR647, MIR7112,
CA11, MIR6865, WDR97, PRPF6, SACK1E, RNU6-384P, PCBP4, RNU6ATAC, SGCA, IFITM5, GRPEL1, RNU5E-6P, EEF1G, ANKLE2, MIR6775, DVL2, SHARPIN, MIR5088, RNU6-450P, ZNF516, ADGRG5, HERPUD1, KMT2B, TPM4, WBP2,
SCX, ABHD14A-ACY1, TAFAZZIN, ZNF516-DT, PRCC, STPG3-AS1, ELP5, MZF1, RTEL1-TNFRSF6B, ACTL10, TRAF1, LINC02560, SLC2A6, BCL11A, MIR1914, HSBP1L1, ARL5C, PRAP1, ZMYND19, IFITM3, INAFM1, PYCR1, TPI1, HEXIM1, NAB2,
PRRC2B, WDR6, MED29, MATN1-AS1, UBAC1, TBC1D10A, TRIP10, DDA1, LRRC24, IRF1, SNORD95, FES, KLF6, TMEM119, PRRT2, CYB5D1, DDX41, SLBP, PRMT1, GPR108, KIAA0930, SMAD3, MIR4479, CYTH4, PAF1,
ABHD8, CTDNEP1, DNASE1L1, RASA3-IT1, RTEL1, NME4, CRIP2, ZNF775, SLC7A6, STMN3, SNORD38A, SPSB3, MIR4312, MIR425, SLC15A4, RASSF1, ARRDC1, JUN, SMAD7, NEMP1, NDUFAF3, ESRP2, MIR6791, PRR35, ZMYND10-AS1,
TUBB4B, PRKD2, SKI, JUN-DT, MIR191, ZBTB46, STPG3, RNU5B-4P, MIR3198-1, ENTPD8, PAGR1, SUSD3, ZFPM1, C9orf50, PIM2, ATG4D, MYH9, SERTAD1, UQCR11, MYADML2, AKNA, XBP1, AP1S1, FZR1, ARF1,
ELMO3, CIMIP2A, VPS37B, MYMX, GPR35, MYBPC2, TUSC2, TSPO, CEP68, NHERF2, SOCS1, LKAAEAR1, YBX2, LENEP, SNORD46, CASKIN1, ZNF584, MEF2D, MAZ, E2F1, RPS19, AMZ1, CPT1A, SELPLG, PTP4A2,
LINC01855, SECTM1, MIR4653, WRAP73, MIR429, RNU6-761P, MIR548H2, ENG, MAN2A2, TP73, FURIN, ZNF672, AVPR2, ZNF213, MIR1237, TUBG2, TGFBR3L, ZNF487, MIR3202-1, NINJ1, H2BC7, H2AC7, SNORD55, SSH3, FARSA-AS1,
CFAP184, SPESP1, C20orf204, DALRD3, SH2B2, SNHG29, TRPM2, IGFALS, ZNF771, PSTPIP1, RAB11FIP1, TMEM105, P2RX1, LINC00887, SNORD49B, NTMT1, BTG2, MIR3189, BTG2-DT, SNORD49A, BOP1, GRAMD4, TRIM47, ZNF692, SPN,
PLPPR2, SAMD1, HSF1, PTMA, H4C5, SHMT2, PGGHG, H3C4, SNORD65, TM7SF2, RFC2, MVB12A, BISPR, BST2, IRF2BP2, SNAPC2, STOML1, CSNK1G2, SEMA4C, PML, RPS8, WDR74, RNU2-2, ADM5, MIR3909,
RBM38, LINC02574, CIB3, MYL11, SNORD60, HM13-AS1, ACAA1, GALK1, MYD88, SLC25A19, ACAP1, A1BG, RNU6-993P, OXLD1, LTBP4, BEST2, CD74, MAPKAPK3, LINC02481, CISH, MIR6069, SIPA1, SNHG19, AMN, ITGB7,
VAV2, DNAJC18, MIR200A, VGF, ZSWIM4, PWWP2B, TMEM205, CCDC137, MRPL24, TRAF7, RAB3D, RHOG, C8orf82, NOTUM, FKRP, IGFLR1, SIX5, MBP, SORL1, TADA2B, LIMD2, STRN4, MIR4492, CTSZ, ACSF3,
MHENCR, MIR4462, PDXK, TBC1D10B, IRF8, GMEB2, NCAPH2, GBGT1, TAGLN2, STK10, S100P, BLACE, COTL1, RRM2, CRK, TK1, SLC66A2, MIR4690, RN7SL541P, ARID5A, SPATA32, AFMID, GASAL1, WBP1, MVP,
MIR623, SNORD68, MIR200B, DUSP28, GRN, MIR328, C20orf144, FOSL2, CCDC159, NDUFB7, EMC9, MIR6771, MIR5189, CCDC194, SPSB2, LMF2, PALM, ZNHIT2, LSP1, NARF-AS1, H3C2, C19orf67, NFKB2, PPP1R13L, NXPH4,
AURKB, CCNL2, LPAR5, SDF2L1, SNORA77B, INO80B-WBP1, RN7SL838P, TRAPPC3, RN7SL473P, POLR1G, INO80B, B9D2, MIR301B, TBC1D22A, SLC34A3, H2AC4, MAP7D1, MIR33A, MIR130B, UNC13D, STARD10, TUBA4B, MIR1915HG, NOL12, LMAN1L,
MIR7703, DNMT1, S1PR2, MOGS, SOX12, PLCG2, CSGALNACT2, LINC02298, SNORD22, RNF31, TRMT2A, ZDHHC8, STIM1, FAAP20, PSME1, PSME2, MIR1244-1, PKP3, CMIP, AP3D1, TNFRSF1A, RN7SL600P, RPL13, LINC00482, MAP2K7,
SNORD83B, PSAP, TLE3, HYAL2, ARAP1, CHD4, MZB1, ANP32A, MIR1915, NFATC1, SH3TC1, TUBB4A, MIR6848, ANO8, DOT1L, H4C2, CEMP1, GTPBP3, SETD1A, ECI1, RN7SL391P, CTXN1, MRPL53, RANBP1, IKZF1,
SNORD30, SLC38A10, PPP1R37, TRPV2, MIR6773, ARF3, MIR7114, BRAT1, SLC35A2, TFAP4, ANKRD33B-AS1, PSMC3IP, PROB1, SWSAP1, MARK4, MIR4489, GEMIN7, CPT1C, MIR4322, SNORD83A, LLGL2, LINC01816, ANO9, LOXL3, ZNF865,
FAM167A, MIR4687, GEMIN7-AS1, SSTR3, ZMYND10, BUD31, ASTL, MIR6816, ABHD15, C3, COXFA4L2, MIR6728, TNK2-AS1, RNA5SP124, SLC25A39, AP1M2, RACK1, THEMIS2, MIRLET7G, DUSP2, TTC31, CIITA
